Organism: Rattus norvegicus
Source: Rat Genome Database disease ontology annotations
Evidence codes: ISO sequence orthology; ISS sequence or structural similarity

Genes annotated directly (1):
- Nphp3 (nephrocystin 3): ISO from CTD; ISO from OMIM; ISO PMID:12872122; 1 more

Disease: nephronophthisis 3
A nephronophthisis that has material basis in homozygous or compound heterozygous mutation in the NPHP3 gene on chromosome 3q22.
Identifier: DOID:0111114
Synonyms: adolescent nephronophthisis; NPH3; NPHP3
Parent terms: is a nephronophthisis
